# Pick's disease

Organism: Homo sapiens
Source: Enrichr library Rare Diseases AutoRIF ARCHS4 Predictions
Set type: genes associated with a disease
Resource: https://amp.pharm.mssm.edu/geneshot/

Genes (200):
AGAP3, ABR, NCDN, PLEKHO2, EHD1, MMP14, ACP5, TMEM127, SQOR, VAC14, FTH1, SIRPA, GNB1, ABCA2, TMEM63B, CTSZ, DPP7, PKD2L1, CMKLR1, MINK1, PPP3R1, CSF1R, IFI30, CEBPB, SPRYD3,
BCL2L2, CTSD, TNS3, ARHGEF10L, CHMP4B, TOLLIP, ABCD1, PLEKHM2, NUCB1, IFNGR2, ARF3, FTL, TOM1, TMBIM1, SLC66A2, TREM2, ATP6V0C, DAGLA, GDI1, NPL, DNAJC5, CTSA, TICAM1, MMP9, GRINA,
OGFR, EPB41L3, SRXN1, PPARD, SDF4, SLCO2B1, STAB1, EMILIN2, HMOX1, MSC, WBP2, SQSTM1, ATP6AP1, NR1H3, TPRA1, PI4K2A, ATP6V1B2, CREG1, CLIP2, CD14, RAPGEF1, PILRA, SCAF1, RAB35, ARHGEF2,
ALDH4A1, HCN2, GRN, KIAA0930, NAPA, CTSB, BCL3, RP11-295K3.1, OSGIN1, TPCN1, RAB5C, GAS7, GNB2, ITPK1, CAPG, MAPKAPK2, ACP2, ATXN7L3, TAOK2, GNS, CLSTN3, IGSF8, PLD3, CDC42BPB, TPP1,
MYO9B, RASSF4, CST3, AMPD3, PTPA, CLPTM1, PXDC1, NACC2, SEMA6B, FOLR2, PNPLA6, PC, LILRB4, FUCA1, MGAT1, APLP2, RNASE1, ARHGEF11, TMEM51, LAMP1, NAGLU, CCRL2, LHFPL2, MAFG, FAM20C,
DLG4, CYFIP1, EPOP, GM2A, CD68, MTSS2, CENPB, USF2, CD81, ATRN, PSAP, PDE4A, ARL8A, FCGRT, SPHK1, GLUD1, NCS1, CH507-9B2.1, NFKB2, CAPNS1, PPIF, RALGDS, CALM3, SIGLEC1, GPR84,
NPC2, APOE, GAA, INF2, C1QA, PFKFB3, NINJ1, YWHAG, PRKACA, IER3, PPP1R9B, MMP19, CAMTA2, APH1A, SLC15A3, CCR5, AP1B1, CLCN7, PLAUR, TTYH3, SRC, TNIP1, ARHGAP31, SPSB1, NFE2L1,
MAN2B1, CYP27A1, METRNL, TRIP10, ENG, ABHD12, RAB7B, PIP5K1C, PDXK, ACAP3, ICAM1, C1QC, TBC1D9B, DNAJB2, RAB20, TFE3, CD163, SLC2A6, TSPAN4, LGMN, HEXB, CTSL, FPR3, LYNX1, VSIG4
